# BL977 (PLK1)

Organism: Homo sapiens
Source: Harmonizome dataset NURSA Protein Complexes
Set type: protein complex
Association: protein-protein complex associations by identification of protein in complex recovered using IP-MS
Measurement: protein complex by immuno-precipitation followed by mass spectrometry

Genes (188):
JUP, PCYT1B, RFC4, C8A, TRIP13, API5, CTSA, TUBA1C, MTOR, MAP2K7, DDX17, VIM, RAD50, EEF1A2, DCD, POLR3B, HSPA1L, STK25, SMARCA4, HNRNPU, HNRNPM, PDK1, TUBB6, MAN2A2, HSPA6,
MTA2, HK2, FLG, RIF1, RPS3, DEK, CNOT1, TCOF1, SHOC2, HSPB1, HSP90AB1, TOPBP1, TUBB2A, KLK5, NEXN, RPA1, PARP1, RFC1, COPG1, TOP2B, POLR3C, TNN, SACK1F, PSMA3, XRCC6,
TOP2A, RACGAP1, CASP14, SFPQ, HDAC1, NDRG1, ALYREF, RFC3, SBSN, SEC16A, POLR1E, CARD14, MSH6, RPLP0, WRNIP1, INF2, RUVBL1, SRP68, TUBB4B, GCFC2, MKI67, DNM2, VCP, HSP90AA1, IQGAP1,
RPS4Y1, TUBB7P, HSPA1B, RBM39, CKAP5, EIF2S1, CDSN, GTF3C4, POLR1B, DMKN, DSG1, HSPA2, ARHGEF2, PCBP1, SMC4, CALML5, ARFGAP2, RXRB, EEF1A1, TRIM33, GTF3C5, MAD1L1, INTS1, ERCC3, GTF2I,
MLH1, CASP2, NCCRP1, PLEC, PPP1R13B, CCAR2, TOP1, MATR3, GART, MIDEAS, SEPTIN9, RANGAP1, HDLBP, TBL1XR1, INO80, SYMPK, ANLN, HAUS1, PRPF19, RANBP2, PTBP1, NUMA1, HLTF, LGALS7B, DDX39A,
KHSRP, AHNAK, KIF23, EIF4A3, FLG2, GAPDH, GCN1, HSPA8, NIBAN2, TPR, DDX46, TMPO, CAPZA1, CCT5, RUVBL2, CEP128, PLK1, FN1, GEMIN5, DSP, HNRNPH1, GBP1, DDX5, U2AF1, ACTG1,
CCT3, EIF4A2, ANKRD18B, GPR161, DDX3Y, FUBP3, TUBA3E, ECT2, CCT2, IGFBP3, UBR5, ZNRD2, HCFC1, DDX19A, DDX41, CUX1, HNRNPK, TUBB, TNPO2, LRRC40, NAT10, SOX9, RAB3GAP2, TP53BP1, LMNA,
VPS52, TARDBP, KDM4C, CCT4, CACNG2, ANXA2, CLASP1, AGAP3, RFC2, ZC3H18, RABGAP1, PCBP2, SMARCA5
